Organism: Sus scrofa
Source: Gene Ontology annotations
Aspect: biological process
Evidence codes: IEA electronic annotation

Genes annotated directly (1):
- ENOX2 (ecto-NOX disulfide-thiol exchanger 2): involved in, IEA

GO term: ultradian rhythm
The specific actions or reactions of an organism that recur with a regularity more frequent than every 24 hours.
Identifier: GO:0007624
Parent terms: is a rhythmic process
